# absent cervical lymph nodes

Organism: Mus musculus
Source: Mouse Genome Informatics, Mammalian Phenotype annotations of single-gene genotypes

absence of the lymph nodes normally found near the neck and shoulders

Genes whose perturbation gives this phenotype (9):
- Cxcr5 (C-X-C motif chemokine receptor 5): Cxcr5<tm1Lipp>/Cxcr5<tm1Lipp> PMID:10917533
- Nfkb2 (nuclear factor of kappa light polypeptide gene enhancer in B cells 2, p49/p100): Nfkb2<Lym1>/Nfkb2<+> PMID:18025196; Nfkb2<Lym1>/Nfkb2<Lym1> PMID:18025196
- Lta (lymphotoxin A): Lta<tm1Dch>/Lta<tm1Dch> PMID:8171322
- Tnf (tumor necrosis factor): Ltb/Tnf<tm1.1Dvk>/Ltb/Tnf<tm1.1Dvk> PMID:10586051
- Ikzf1 (IKAROS family zinc finger 1): Ikzf1<tm1Kge>/Ikzf1<tm1Kge> PMID:7923373; Ikzf1<tm2Kge>/Ikzf1<tm2Kge> PMID:8986714
- Ltb (lymphotoxin B): Ltb<tm1Kpf>/Ltb<tm1Kpf> PMID:10586051; Ltb/Tnf<tm1.1Dvk>/Ltb/Tnf<tm1.1Dvk> PMID:10586051; Ltb<tm1Krn>/Ltb<tm1Krn> PMID:12115620
- Tnfsf11 (tumor necrosis factor (ligand) superfamily, member 11): Tnfsf11<tm1Ywc>/Tnfsf11<tm1Ywc> PMID:11085748
- Il7 (interleukin 7): Il7<hlb368>/Il7<hlb368> PMID:17179092
- Map3k14 (mitogen-activated protein kinase kinase kinase 14): Map3k14<tm1Rds>/Map3k14<tm1Rds> PMID:11251123

Identifier: MP:0009633
Parent terms: is a abnormal cervical lymph node morphology
